Organism: Homo sapiens
Source: Harmonizome dataset NURSA Protein Complexes
Set type: protein complex
Association: protein-protein complex associations by identification of protein in complex recovered using IP-MS
Measurement: protein complex by immuno-precipitation followed by mass spectrometry

Genes (141):
- ACTB (actin beta)
- ANLN (anillin, actin binding protein)
- ARFGAP2 (ARF GTPase activating protein 2)
- ARFGAP3 (ARF GTPase activating protein 3)
- ARHGEF2 (Rho/Rac guanine nucleotide exchange factor 2)
- ASAP2 (ArfGAP with SH3 domain, ankyrin repeat and PH domain 2)
- BACC1 (BPTF associated chromatin complex component 1)
- BSN (bassoon presynaptic cytomatrix protein)
- C4A (complement C4A (Chido/Rodgers blood group))
- CAND1 (cullin associated and neddylation dissociated 1)
- CAPZA1 (capping actin protein of muscle Z-line subunit alpha 1)
- CCAR2 (cell cycle and apoptosis regulator 2)
- CCT2 (chaperonin containing TCP1 subunit 2)
- CCT3 (chaperonin containing TCP1 subunit 3)
- CCT5 (chaperonin containing TCP1 subunit 5)
- CCT7 (chaperonin containing TCP1 subunit 7)
- CDK5 (cyclin dependent kinase 5)
- CKAP5 (cytoskeleton associated protein 5)
- CLCF1 (cardiotrophin like cytokine factor 1)
- CSE1L (chromosome segregation 1 like)
- CSNK2A2 (casein kinase 2 alpha 2)
- DCD (dermcidin)
- DDX17 (DEAD-box helicase 17)
- DDX19B (DEAD-box helicase 19B)
- DDX39A (DExD-box helicase 39A)
- DDX3Y (DEAD-box helicase 3 Y-linked)
- DDX41 (DEAD-box helicase 41)
- DDX5 (DEAD-box helicase 5)
- DIAPH3 (diaphanous related formin 3)
- DNAH11 (dynein axonemal heavy chain 11)
- DNM1L (dynamin 1L)
- DSG1 (desmoglein 1)
- DSP (desmoplakin)
- EEF1A1 (eukaryotic translation elongation factor 1 alpha 1)
- EEF1A2 (eukaryotic translation elongation factor 1 alpha 2)
- EEF1G (eukaryotic translation elongation factor 1 gamma)
- EIF4A1 (eukaryotic translation initiation factor 4A1)
- EIF4A3 (eukaryotic translation initiation factor 4A3)
- EPRS1 (glutamyl-prolyl-tRNA synthetase 1)
- FASN (fatty acid synthase)
- FHL3 (four and a half LIM domains 3)
- FLNA (filamin A)
- FUBP1 (far upstream element binding protein 1)
- GAPDH (glyceraldehyde-3-phosphate dehydrogenase)
- GCN1 (GCN1 activator of EIF2AK4)
- GTF2I (general transcription factor IIi)
- GTF3C2 (general transcription factor IIIC subunit 2)
- H2BC13 (H2B clustered histone 13)
- HDAC1 (histone deacetylase 1)
- HLTF (helicase like transcription factor)
- HM13 (histocompatibility minor 13)
- HNRNPK (heterogeneous nuclear ribonucleoprotein K)
- HNRNPM (heterogeneous nuclear ribonucleoprotein M)
- HNRNPU (heterogeneous nuclear ribonucleoprotein U)
- HSD17B4 (hydroxysteroid 17-beta dehydrogenase 4)
- HSP90AA1 (heat shock protein 90 alpha family class A member 1)
- HSP90AB1 (heat shock protein 90 alpha family class B member 1)
- HSPA1A (heat shock protein family A (Hsp70) member 1A)
- HSPA1B (heat shock protein family A (Hsp70) member 1B)
- HSPA1L (heat shock protein family A (Hsp70) member 1 like)
- HSPA2 (heat shock protein family A (Hsp70) member 2)
- HSPA5 (heat shock protein family A (Hsp70) member 5)
- HSPA6 (heat shock protein family A (Hsp70) member 6)
- HSPA8 (heat shock protein family A (Hsp70) member 8)
- HSPB1 (heat shock protein family B (small) member 1)
- HSPD1 (heat shock protein family D (Hsp60) member 1)
- IGFBP3 (insulin like growth factor binding protein 3)
- IPO5 (importin 5)
- IQGAP1 (IQ motif containing GTPase activating protein 1)
- JUP (junction plakoglobin)
- KDM1A (lysine demethylase 1A)
- LCN1 (lipocalin 1)
- LMNA (lamin A/C)
- LRRC40 (leucine rich repeat containing 40)
- MAD1L1 (mitotic arrest deficient 1 like 1)
- MAD2L1BP (MAD2L1 binding protein)
- MATR3 (matrin 3)
- MDM4 (MDM4 regulator of p53)
- MTA2 (metastasis associated 1 family member 2)
- MTREX (Mtr4 exosome RNA helicase)
- MYO6 (myosin VI)
- NDRG1 (N-myc downstream regulated 1)
- NOLC1 (nucleolar and coiled-body phosphoprotein 1)
- NUMA1 (nuclear mitotic apparatus protein 1)
- PAFAH1B2 (platelet activating factor acetylhydrolase 1b catalytic subunit 2)
- PARP1 (poly(ADP-ribose) polymerase 1)
- PCBP1 (poly(rC) binding protein 1)
- PCBP2 (poly(rC) binding protein 2)
- PCMT1 (protein-L-isoaspartate (D-aspartate) O-methyltransferase)
- PHGDH (phosphoglycerate dehydrogenase)
- PRDX6 (peroxiredoxin 6)
- PSME3 (proteasome activator subunit 3)
- PTBP1 (polypyrimidine tract binding protein 1)
- RACGAP1 (Rac GTPase activating protein 1)
- RANGAP1 (Ran GTPase activating protein 1)
- RBBP4 (RB binding protein 4, chromatin remodeling factor)
- RBBP7 (RB binding protein 7, chromatin remodeling factor)
- RBM25 (RNA binding motif protein 25)
- RBM39 (RNA binding motif protein 39)
- RFC4 (replication factor C subunit 4)
- RIF1 (replication timing regulatory factor 1)
- RPA1 (replication protein A1)
- RPL7 (ribosomal protein L7)
- RPL8 (ribosomal protein L8)
- RPS4X (ribosomal protein S4 X-linked)
- RUVBL1 (RuvB like AAA ATPase 1)
- RUVBL2 (RuvB like AAA ATPase 2)
- S100A9 (S100 calcium binding protein A9)
- SCRIB (scribble planar cell polarity protein)
- SEPTIN2 (septin 2)
- SEPTIN9 (septin 9)
- SHMT1 (serine hydroxymethyltransferase 1)
- SHMT2 (serine hydroxymethyltransferase 2)
- SKA3 (spindle and kinetochore associated complex subunit 3)
- SLX9 (SLX9 ribosome biogenesis factor)
- SMARCA5 (SNF2 related chromatin remodeling ATPase 5)
- SRRM2 (serine/arginine repetitive matrix 2)
- STRN (striatin)
- SYMPK (symplekin scaffold protein)
- TBC1D10C (TBC1 domain family member 10C)
- TBC1D15 (TBC1 domain family member 15)
- TIMELESS (timeless circadian regulator)
- TIPIN (TIMELESS interacting protein)
- TMPO (thymopoietin)
- TNPO2 (transportin 2)
- TRIM21 (tripartite motif containing 21)
- TRIP13 (thyroid hormone receptor interactor 13)
- TRUB1 (TruB pseudouridine synthase family member 1)
- TUBA1C (tubulin alpha 1c)
- TUBA3E (tubulin alpha 3e)
- TUBA4A (tubulin alpha 4a)
- TUBB (tubulin beta class I)
- TUBB2A (tubulin beta 2A class IIa)
- TUBB4B (tubulin beta 4B class IVb)
- TUBB6 (tubulin beta 6 class V)
- UBQLN1 (ubiquilin 1)
- VIM (vimentin)
- WRNIP1 (WRN helicase interacting protein 1)
- XRCC6 (X-ray repair cross complementing 6)
- ZBTB43 (zinc finger and BTB domain containing 43)
- ZDBF2 (zinc finger DBF-type containing 2)

Gene list: BL4273 (TIPIN)
